# Estrone Metabolism

Organism: Mus musculus
Source: SMPDB, Enrichment Map gene sets
Note: members projected from human orthologs

Genes (14):
- Erp29 (endoplasmic reticulum protein 29)
- Dnajb11 (DnaJ heat shock protein family (Hsp40) member B11)
- Comt (catechol-O-methyltransferase)
- Hyou1 (hypoxia up-regulated 1)
- Pdia6 (protein disulfide isomerase associated 6)
- Ugt1a1 (UDP glucuronosyltransferase 1 family, polypeptide A1)
- Ppib (peptidylprolyl isomerase B)
- Hspa5 (heat shock protein family A (Hsp70) member 5)
- Pdia4 (protein disulfide isomerase associated 4)
- Sdf2l1 (stromal cell-derived factor 2-like 1)
- Pdia2 (protein disulfide isomerase associated 2)
- Cyp1a1 (cytochrome P450, family 1, subfamily a, polypeptide 1)
- Hsd17b1 (hydroxysteroid (17-beta) dehydrogenase 1)
- Sult1e1 (sulfotransferase family 1E, member 1)

Identifier: SMP0030880
